microRNA set: AT1G54200
Species: Arabidopsis thaliana
Database: miEAA, NPInter mature

microRNAs (3):
ath-miR5021, ath-miR5658, ath-miR5997
